mitochondrial inner membrane
Candida parapsilosis CDC317, Gene Ontology annotations

The inner, i.e. lumen-facing, lipid bilayer of the mitochondrial envelope. It is highly folded to form cristae.

Identifier: GO:0005743
Synonyms: inner mitochondrial membrane; inner mitochondrion membrane; mitochondrion inner membrane
Parent terms: is a organelle inner membrane; is a mitochondrial membrane
Child terms with annotated genes: mitochondrial crista junction (1); inner mitochondrial membrane protein complex (2)
Aspect: cellular component
Evidence codes: IEA electronic annotation

Genes annotated directly: located in, IEA (9):
- cox2 (cytochrome oxidase subunit 2)
- CPAR2_104740 (uncharacterized protein)
- CPAR2_200190 (4-hydroxybenzoate octaprenyltransferase)
- CPAR2_200420 (uncharacterized protein)
- CPAR2_205600 (mitochondrial pyruvate carrier)
- CPAR2_211490 (uncharacterized protein)
- CPAR2_403720 (uncharacterized protein)
- CPAR2_801940 (uncharacterized protein)
- RIP1 (ubiquinol--cytochrome-c reductase catalytic subunit)

Further genes annotated to more specific terms (2):
CPAR2_804530, CPAR2_701740
